Relations of Homo sapiens RMND5A in MSigDB transcription factor motif sets, through Pathway Commons

RMND5A has its expression controlled by FOXF2; FOXO4; NF1; SP1.